Thymic alymphoplasia
Homo sapiens, DisGeNET, all sources

UMLS: C0543687
Class: Disease or Syndrome

Score below 0.1, mostly text-mined (6):
- IL2 (interleukin 2)
- IL2RG (interleukin 2 receptor subunit gamma)
- IL9R (interleukin 9 receptor)
- IL15 (interleukin 15)
- TRBV20OR9-2 (T cell receptor beta variable 20/OR9-2 (non-functional))
- IL21 (interleukin 21)
